Organism: Homo sapiens
Source: Probes & Drugs

Targets (13):
- POLB (DNA polymerase beta): biochemical pActivity 5.15
- ALDH1A1 (aldehyde dehydrogenase 1 family member A1): biochemical pActivity 4.65
- KDM4E (lysine demethylase 4E): biochemical pActivity 4.45
- MEN1 (menin 1): biochemical pActivity 4.7
- MAPT (microtubule associated protein tau): biochemical pActivity 4.8
- TGR: biochemical pActivity 4.25
- KMT2A (lysine methyltransferase 2A): biochemical pActivity 4.7
- SAE1 (SUMO1 activating enzyme subunit 1): biochemical pActivity 4.89
- MCL1 (MCL1 apoptosis regulator, BCL2 family member): biochemical pActivity 5.6
- L3MBTL1 (L3MBTL histone methyl-lysine binding protein 1): biochemical pActivity 4.85
- UBA2 (ubiquitin like modifier activating enzyme 2): biochemical pActivity 4.89
- LMNA (lamin A/C): biochemical pActivity 5.2
- CTDSP1 (CTD small phosphatase 1): biochemical pActivity 5.4

Compound: PD228003
